Organism: Homo sapiens
Source: singleCellBase
Tissue: Brain

Markers, PMID 32415072 (3):
- NANOG (Nanog homeobox)
- SOX17 (SRY-box transcription factor 17)
- POU5F1 (POU class 5 homeobox 1)

Markers, PMID 32976764 (1):
- TRA-1-81

Cell type: Pluripotency cells, Brain
Subtypes: Pluripotent stem cells
Papers: Single cell transcriptomics identifies stem cell-derived graft composition in a model of Parkinson's disease | Electrophysiological Maturation of Cerebral Organoids Correlates with Dynamic Morphological and Cellular Development
